GO term: negative regulation of keratinocyte differentiation
Species: Bos taurus
Database: Gene Ontology annotations
Description: Any process that stops, prevents, or reduces the frequency, rate or extent of keratinocyte differentiation.
Identifier: GO:0045617
Synonyms: down regulation of keratinocyte differentiation; down-regulation of keratinocyte differentiation; downregulation of keratinocyte differentiation
Parent terms: is a negative regulation of epidermal cell differentiation; is a regulation of keratinocyte differentiation; is a negative regulation of multicellular organismal process
Regulates: negatively regulates keratinocyte differentiation
Aspect: biological process
Evidence codes: IEA electronic annotation; ISS sequence or structural similarity

Genes annotated directly (3):
- EXTL3 (exostosin like glycosyltransferase 3): involved in, IEA
- SHOC2 (SHOC2 leucine rich repeat scaffold protein): involved in, ISS; IEA
- SRSF6 (serine and arginine rich splicing factor 6): involved in, IEA; ISS
